Organism: Xenopus laevis
Source: Gene Ontology annotations
Aspect: molecular function
Evidence codes: IEA electronic annotation; ISS sequence or structural similarity

Genes annotated directly (3):
- alkbh3.L (alkB homolog 3, alpha-ketoglutarate-dependent dioxygenase L homeolog): enables, IEA
- alkbh5.L: enables, IEA
- fto.L (FTO alpha-ketoglutarate dependent dioxygenase L homeolog): enables, IEA; ISS

GO term: oxidative RNA demethylase activity
Catalysis of the removal of a methyl group from one or more nucleosides within a RNA molecule involving the oxidation (i.e. electron loss) of one or more atoms.
Identifier: GO:0035515
Synonyms: 2-oxoglutarate-dependent RNA demethylase
Parent terms: is a 2-oxoglutarate-dependent dioxygenase activity; is a demethylase activity; is a catalytic activity, acting on RNA
Child terms with annotated genes: mRNA N1-methyladenosine dioxygenase activity (1); mRNA N6-methyladenosine dioxygenase activity (2); tRNA demethylase activity (1)
